Transcription factor: CEJ1 (AT3G50260) (part 2 of 5)
Species: Arabidopsis thaliana
Database: AGRIS AtRegNet

DAP-seq targets, PMID 27203113, continued:
AT3G33058, RWP1, AT1G56540, AT2G35090, TRN2, AT1G65920, AT2G13180, AT1G35200, AT3G50845, SPPL2, AT3G59040, AT3G15640, AT3G14060, AT1G35420, OFP16, EIR1, AT2G18115, AT3G56460, AT4G33820, TTG1, CUC3, AT1G05660, AT5G50345, LECRKA4.2, AT4G18975,
SK4, DUR3, AT5G23900, SERAT2;2, AT5G67290, AT5G14580, ICL, AT1G16445, AT5G38300, SVB, XBCP3, AT5G41470, AT5G37145, AT5G62370, AT5G28470, SLP2, AT3G51915, PnsB1, AT1G68180, AT1G20730, AT2G04480, NAC095, TEL1, AT5G56840, AT2G43795,
AT1G76570, DAC, AHL22, AT1G22290, MC4, AT1G01300, SDG21, AT1G53080, AT3G19560, AT2G30505, FTSZ1-1, AT1G06475, AT1G61670, GLTP2, CYP76G1, AT1G78280, AT5G57625, IMD2, SRS6, AT3G48510, AT5G49790, AT3G52130, AT4G22758, WRKY24, BCB,
AT1G18745, MYB43, AT3G54802, GLCAK, AT3G45330, AT1G45236, AT5G53590, AT4G01530, AT5G57310, CLC-A, PIP2;8, NFU5, PHT1;6, AT3G49000, AT5G58210, LEJ1, AT1G16170, AT2G25520, AT4G36000, CYN, AT2G32070, AT1G43886, AT4G16830, MKK6, EME1A,
IKU2, AT1G21940, AT5G46195, AT4G34310, SEC8, ABCF2, RAP2.11, AT1G76380, AT4G05310, AT5G14980, PIL6, GSL10, AT2G46900, AT5G47550, MIPS3, CIPK25, AT1G28135, SPS2F, AT1G79915, AT2G16200, GAPB, AT2G14660, PI4K GAMMA 1, AT1G52855, AT1G14430,
AT2G42900, AT2G22730, AT5G44630, HSP70, AT4G38710, PAP14, AT1G07840, CYP705A23, CYP96A9, GolS3, AT1G08900, AT3G27410, AT3G49796, AT2G36571, GS1, AT5G22780, AT1G20500, CHB3, VHA-A, STIPL1, AT3G26590, ENT7, FLS2, PLA2A, AT4G16770,
AT1G72125, THO7, AT3G29375, AT2G24255, TRM22, GT72B1, RBR1, AT5G01740, AT1G11070, LHT7, AT5G22550, PDIL1-3, ATMS1, AT5G60700, AT1G60505, AT2G38600, AT1G72100, AT5G43950, EB1C, AT3G23040, AT5G61240, AT4G19420, EDA5, AT4G22580, SPL4,
CDF3, PSAH-1, ENODL3, SBP1, AT3G46110, AT5G66470, AT1G05950, AT3G44020, AT5G19095, CIPK4, AT4G19130, IAGLU, FH3, BRI1, PGIP1, AT1G04171, AT4G39970, AT2G34590, AT3G51930, HFR1, SAMBA, AT5G09445, AT2G27430, AT5G61370, AT2G47150,
ZF1, AT5G48460, AT1G78820, AT1G29110, AT2G46662, GATL3, AGL20, AT2G06822, MIF3, WRKY10, AT3G49350, AT1G18740, AT1G10652, AT5G25010, scpl18, AT5G36900, AT3G47200, AT2G25120, AtPOT1b, LEA4-5, EPC1, ALMT9, ACC1, AT1G01840, AT4G01110,
AT1G50040, CYP71A16, AT1G13820, AT1G53645, AT1G30800, ARO2, AT1G47900, AT4G32110, LOI1, AT5G05220, CRY3, AT1G30200, AT1G23750, AT3G44710, AT3G41979, AT4G06654, AT3G09430, AT5G39630, PYD4, EMB3129, AT1G36940, ASE2, XBAT33, ANAC087, AT4G15960,
AT1G13940, AT5G24500, FTRA1, AT5G02220, AT5G02330, WRKY62, MAP70-2, TIR1, CPC, ATI2, GUS2, YUC4, AK-LYS1, DAL1, AT2G42060, AT3G15935, ABS2, AT5G37540, AT1G33170, XIB, AT2G14830, AT2G22270, AT4G24370, ABCG19, AT1G72120,
AT3G07660, AT2G47690, IAA20, PME3, AT4G12540, XYL4, AT4G10330, AT1G32360, ACA7, AT5G48960, AT1G76960, NF-YB5, AT4G20310, LPR2, AT1G11050, AT3G13020, AT1G08240, HB34, emb1473, AT4G19900, AT5G35698, AT1G52320, AT3G03890, iPGAM2, UPL6,
AT3G19300, COI1, AT1G34640, AT1G80810, PHT1;8, AT2G18010, AT2G18690, AT4G01533, SUVH3, AT4G34975, RLK902, IQD18, AT2G25480, AT3G55810, TIC, AT5G61610, AT5G51150, FIB2, AT3G15940, AT4G03470, AT5G26790, RBL6, AT1G28640, AT2G17556, emb2386,
RALFL18, AT3G54400, ERL1, NDPK2, BOP1, HCS2, ERF53, AT1G01540, pde191, RIE1, MYB24, AT1G77280, AT3G52800, CARB, AT5G57785, AT2G02730, AT3G51130, AT5G05110, AT5G01170, ATCRT1, AT3G61020, AT5G49448, AT3G54270, AT2G27680, AT3G29070,
EDS1, AT3G17080, PBRP, SHN3, AT2G05340, ILP1, AT4G34500, AT1G24610, AT5G01670, AAE7, GK-1, BAS1, CID11, MCT2, AT4G33970, AT1G70640, CPR1, AT2G24860, ATC, AAE1, AT1G32630, AT1G32570, MYC2, HSP101, AT2G24880,
AT1G49560, AT1G03022, ERF11, AT2G47390, AT1G55360, AT5G64572, AT2G35120, AGP18, AT3G10290, CCS52A2, THAS1, AT5G17500, AT1G50470, PUB9, AT5G54630, AT5G22090, AT5G47090, SEC15A, SEN1, AT3G49950, AAE3, MIR848, AT5G15740, AT1G69080, AT1G20816,
EXGT-A3, AT1G52000, AT4G07733, STR16, CXE16, WRKY42, AT3G28695, AT1G64340, AT3G16530, AT1G08910, ARSK1, IMS1, AT2G40095, AT4G03100, BOP2, AT2G40460, AT3G44830, AT3G06590, MSRA5, AKR4C10, TLP7, WNK10, AT5G66910, AT5G50460, AT1G55840,
AT3G56740, AT1G18290, AT3G10350, AT1G06120, AT1G49990, AT1G60020, AT5G15670, AT4G30250, EXL5, AT3G45730, AT3G42900, CRL, AT2G36680, CWINV5, Tic22-III, AT1G50390, AT5G03380, CYTC-2, AT5G05370, AT3G15530, AT1G78850, ASIL1, PSAT1, ENODL20, LEA14,
AT1G32700, AT1G04970, AT5G19030, AT1G73610, HB-3, AT1G17030, PGSIP3, AT4G30460, bZIP44, FBD1, UCNL, AT1G76910, PP2CA, AT1G73740, AT1G55090, KCS8, AT5G04710, CHR24, AT3G02960, AT1G02380, AT2G18670, emb2734, AT3G53320, AT3G26730, AT5G13090,
AT4G09870, AT3G04970, EML3, AT3G32975, AT1G45160, AO1, AT1G12890, AT3G15670, AT2G32790, PHB4, AT3G60850, ISA3, AGL21, AT5G03140, AT1G22470, EXO70B2, CUC1, RAB28, AT4G06598, AT5G22620, ATK2, PLA-I{gamma}1, SAP, scpl48, AT3G49210,
AT4G02370, AT1G03990, GLR2.1, AT5G24820, ER-ANT1, AT3G61480, AT2G42770, AT2G35880, GRF9, AT3G13845, AT5G14602, AT1G53100, AT3G56280, AT4G03180, AT5G12070, PIF3, AT4G22830, CEST, PEX1, ATHB13, AT5G06805, BBX13, AT1G14670, AT2G40116, GTL1,
AT3G50130, NAT8, AT3G30460, AT3G26020, AT2G26680, AT3G09930, RSH2, AT3G03320, AT4G02910, AT1G78810, AT2G18780, AT2G01410, AT1G16705, AT5G57070, AT4G37170, AT3G22250, VIP4, AT3G20530, FD3, OMR1, AT3G17350, TPR2, AT3G60270, AT3G46280, HOT5,
ERG28, AT1G22120, AT2G19850, AT1G51805, AT3G15357, AT3G26510, SDG20, AT3G30841, PRL1, AT1G03830, AT3G49370, AT3G20340, AT5G07490, LUT2, ATHAL3B, HIPP27, AT1G14780, AT5G65520, RLK4, AT1G01115, AT5G11940, LDL1, AT1G78400, AT1G05370, AT3G28216,
SLD2, CML41, AT5G27690, CLC-C, YKT61, AT2G44600, AT2G10614, AT1G03140, PTAC18, LOG2, AT5G23520, AT5G28300, YLS8, CSLB04, BS1, FKF1, AT4G16560, AT2G05290, AT5G37310, EXPA1, AT2G13975, AT3G09690, AT5G05090, AT5G55270, MAG2,
MUM2, APC6, MORF9, PYL5, TBL34, MBD8, AT5G48440, AT5G53220, AT3G09915, AT3G09310, AT1G43580, AT1G33743, MPI7, AT5G38760, AT3G51238, AT2G15780, AT5G23930, AGD6, AT4G20040, IRX3, AT4G16790, ADPG1, AT4G35820, AT1G75163, ALG3,
AT3G53668, AT1G72110, MIR426, SLD1, CYP96A4, UMAMIT10, AT1G31110, AT1G61750, AT1G62030, AT1G53200, AT4G05071, AT5G23460, TOM20-4, ROD1, AT4G39110, AT1G72340, MEE31, AT4G16105, AT5G19570, AT1G26510, AT1G23790, AT2G45730, AT1G69950, AT5G38700, AT2G21640,
PP2-A3, PRS, AT2G45320, AT5G45590, AT1G04960, APO3, AT2G36630, AT3G03100, AT1G26762, AT2G35345, emb1345, AT3G04840, AT4G38120, RABB1C, AT2G31490, AT5G14590, AT4G16900, RBOHD, AT1G66940, AT4G38480, AT2G44120, AT1G33250, AT3G52790, AT3G49930, AT1G01453,
NSF, AT1G05577, AT2G30840, LOX3, scpl40, TUB6, AT3G12502, MBD3, AT4G08380, AT3G14430, AT1G70970, AT2G32630, AT5G48655, AT5G13780, AT1G53560, AT2G38260, AT2G29670, AT5G26690, AT2G17340, KIN11, AT3G27416, AT1G05120, AT1G11915, AT1G19470, AT2G04020,
AXS2, AT2G37035, PBL1, AT1G47350, AT1G13780, AT1G23560, AT3G02900, AT2G07750, AT3G07870, AT3G02650, AT5G17630, PDCB4, AT2G34210, MMZ3, AT3G61180, IAA6, AT5G17830, PLL4, AT1G63350, AT5G08060, PAP22, AT5G11090, AT3G13229, NDP1, AT3G23680,
WNK1, AT2G03360, AT5G49555, HIR1, GSTU6, AT4G33920, AT1G34044, RHS17, AT5G66420, AT1G65240, AT5G47360, AT1G57765, AT2G31940, CYP94D1, AT1G51230, AT2G36320, NUC-L2, ABCG41, SEC61 BETA, AT3G27320, AT1G27200, AT1G72240, AT1G76440, EMP1, AT5G62780,
CYP81F3, AT5G03500, AT5G56850, AT5G46630, GSTZ1, AT1G35920, AT5G04520, AT1G57610, YAO, AT4G33560, XLG2, AT2G23400, LCR56, AT1G22885, AT3G13120, AUF2, AT3G62450, AT4G00225, GSTU21, AT4G25930, AT5G15870, NAGK, AT3G54130, HB-8, TPS11,
BIG, NET1C, AT4G12410, FAH2, AT1G13000, SCRL23, PME2, AT5G42420, AGP4, CEN2, WRKY25, CSLA02, HMA5, MKS1, AT4G25400, TET3, AT5G24680, VAMP726, AT5G43190, AT5G58490, AT5G43400, AT1G47980, AT1G60370, DND1, AT2G17050,
AT2G36695, AT4G29250, AT5G24165, AT4G16640, AT3G22142, AT2G46550, AT1G77010, AT5G56100, MSRB8, AT2G43180, AT1G77060, AT2G47540, AT3G20730, AT4G30840, AT4G27740, AT3G05260, AT5G22840, AT2G27480, HDG9, PPDK, AT4G01270, RALFL24, PP7, AT4G28240, AT5G34790,
AT1G53180, AT5G35170, CIP7, AT2G14878, AT2G02680, XTH32, OFP8, AT2G35075, HIT3, AMT1;5, KCS18, AT3G25960, ABCI16, AT5G64320, DI21, AT3G50370, AT1G53233, AT2G41710, AT2G17630, AT5G27247, AT1G65130, MEE59, AT2G20560, UBP25, AT1G35880,
AT1G80380, D2HGDH, AT4G20840, AT4G36105, KIWI, AT4G18030, PDF2.5, AT5G63200, AT4G04601, AT5G14690, AT3G29580, STP9, AT4G14360, AT4G34950, AT3G47410, AT3G47160, AT4G30750, AT3G07250, AT3G05230, AT4G02160, BIO1, AT1G21730, AT3G16117, AT5G17760, AT3G05936,
AT5G50860, AT5G51420, RHA2A, AT1G06240, AT4G27720, UBP6, CRK42, AT4G35070, FUS9, ROXY1, AT2G25920, AT3G10440, PCS1, HB28, AT2G21830, AT2G36200, AT4G23580, AT3G43652, AT2G25220, AT1G61490, MIR824, AT5G37550, AT3G43430, TLP6, AT2G38070,
AT3G06040, AT1G22190, AT1G76920, AT4G17780, AT1G11700, AT3G14250, AT1G70750, AT1G04360, GATA26, AT5G22580, MEE12, AT3G28720, ADR1-L1, AT1G24320, SPS2, AT3G13882, SERAT2;1, CRK10, RDUF1, AT1G67420, AT2G43720, CP1, AT4G07780, AT3G24216, MAP65-9,
AT1G11540, AT3G04270, AT2G31005, ACR7, RHL2, POK1, AT3G32040, ATSAC1B, AT5G63190, AT2G18570, AT3G19340, ELM1, OPT4, AT1G09400, AT5G39030, CYP72C1, AT5G27810, AT2G44925, AT4G15470, AT1G30540, AT5G54855, AT1G11090, AT1G31150, AT4G18570, AT3G50301,
FRO1, AT4G02550, CRK4, INDH, GDU1, AT1G33840, AT5G38600, AT4G37250, FBS2, MAKR1, AT3G19940, ATPMEPCRB, TPX1, UGT71C3, EMB3003, AT1G11265, CBSX5, AT4G32375, AT3G08820, ABC1, AT1G09483, AT4G06599, AT3G11070, BME3, BET9,
ASG7, AT5G45630, AT5G02460, BBX27, AT5G05965, BTF3, CIB1, AT1G71170, AT4G28300, AT5G48940, AT1G62422, AT5G52055, AT2G36480, AHL20, DFL1, AT5G01780, AT5G19060, AT4G28550, AT1G09740, AT1G51802, GATA11, UBP20, AT5G47380, AT5G18180, RSZ22,
AT1G77330, NIC3, AT1G69030, AT1G13500, AT5G20790, GRP7, AT4G15740, UGP1, AT3G27570, AT1G33330, AT1G31780, XT2, AT1G32120, AT5G57345, BEN1, AT5G10770, DL1D, RAB1C, AT1G58050, AT3G19680, AT1G77992, AT5G35370, AT5G27510, AT5G43420, AT1G14960,
AT1G03320, CP33, RTFL4, BETA-OHASE 1, PEP, SETH6, AT4G01200, AT5G16360, AT1G48330, AT3G05390, AT2G39430, AT1G08940, AT2G04590, LYK4, AT4G33666, AT5G48340, MIR157c, RHC2A, GT18, EDA12, AT5G05670, AT1G56060, AT5G63370, AT4G11230, AT3G62590,
EDL3, NAC048, PPOX, AT5G13920, CDC48B, AAE12, UNE6, HSD3, EPF2, AT4G32920, AT5G37230, AT5G21950, RBP47C', AT1G52910, AT1G78420, OPR1, AT5G41870, AT3G53560, MYB77, AT1G73240, AT4G01910, AT3G15480, RS31a, AT2G05441, CKA2,
cICDH, UBC16, AT2G38330, AT2G22590, BIOF, BGLU1, AT2G15440, AT3G55870, AT2G20870, AT3G52500, HXK2, Fh5, PEN3, AT5G57120, AT1G71730, AT3G20170, AT2G27900, AT1G53780, AKN2, CDC48C, AT4G30150, AT4G25150, AT5G62080, AT1G61640, AT5G45715,
AT1G07870, AT2G24230, AT4G36808, AT1G33265, AT2G37480, MEE9, OTLD1, ATGSTF13, AT4G24140, AT4G01703, AT3G12143, PIN1AT, AT3G42150, AT5G49680, AT5G33420, AT4G39240, DCL4, AT5G13200, AT5G32470, MMP, NRPB3, AT2G41960, AT5G55640, AT4G04940, AT3G29330,
AT3G58660, FT, AT3G12900, ADF10, AT5G58660, AT1G61740, AT5G49334, HVA22E, AT5G13070, RRP45a, GPX2, AT3G05560, AT4G36980, AT5G48060, AT2G32490, HSFA1E, AT1G31000, AT4G37210, AT3G15130, THA2, AT1G62055, NBP35, ATL6, LTI78, AT4G09950,
IBS1, AT5G35960, AT3G20978, AT4G38052, AT2G28570, AT3G60610, AT4G35610, AT2G38100, AT2G19780, AT1G59535, AT1G75760, AT4G14695, ACOS5, MAPKKK14, AT4G23730, AT2G32190, BBX18, MSL6, PGP10, AT1G47930, LBD25, AT4G29440, AT1G18460, AT2G33850, SAUR26,
AT1G23270, AT3G57490, AT5G66580, AT1G13370, AT3G46190, AT4G10750, ENODL9, AT2G40400, SUC1, MBD9, AT1G27150, AT3G43110, FLA16, AT4G24920, AT3G01350, AT1G02960, IDH-IV, CESA2, VLN3, RTE1, AT3G45310, AT3G19690, AT3G62200, AT5G35160, FMO GS-OX4,
AT5G35180, AT1G70944, LOG9, TRM27, AMR1, AT5G19500, MYB57, TFIIS, ABCD2, FATB, AT1G12390, AT5G41180, AT1G76620, AT5G59080, PPC3, OPR2, AT2G04625, ATP-PRT1, NGA1, AT5G18360, NPC4, HSPRO2, AT1G20657, AT5G26090, AT5G05320,
AT2G31218, AT1G30860, ROC5, AT4G39795, CRK32, DDI1, NFC5, TCP14, ECT6, IPT4, AT4G34415, AT3G25510, MYB67, NET4A, FRO2, AT5G58520, PYD1, AZG2, AT3G48370, AT5G35805, IRX12, AT1G49980, AT1G23220, AT4G01410, AT1G66475,
AT5G38400, AT3G61920, DiT1, AT5G55380, AT2G47330, AT5G01250, BPS2, GLYR1, PDLP6, ZFHD1, AT2G37830, AT1G49580, ASG5, BPC3, MEF21, NRAMP2, AT4G25225, AT3G17140, AT1G74330, BTI2, AT4G27350, UGT72E3, GLP10, LBD19, DAA1,
AT3G36659, AT4G20080, AT3G50665, AT2G34350, RH1, AT5G41940, AT5G28500, AT4G40080, TBL38, ABCG1, HDG12, AT1G21440, DFL2, AT5MAT, BOA, AT5G49665, AT2G35765, MIR2111b, TRS120, FBS1, CPK16, AT5G52430, EXO70H7, CHX25, ZIP11,
AT5G33175, NTT1, AT1G49830, AT3G61571, AT2G37660, AT2G43460, ERF104, AT4G00750, AT5G23908, AT5G12050, APR2, TCX2, ATLP-1, AT4G20820, AT4G33310, MEE60, GLIP1, HL, AT5G56050, AT5G57340, AT5G03100, GCR1, MIR163, AT4G24480, AT5G37480,
AT4G17975, AT5G11750, TCP12, NPX1, MYB87, AT5G39410, AT2G04870, MAMI, AT5G17262, SIP4, AT3G10930, AT1G52460, GLX2-4, DOT5, UGT72E2, AT3G44970, WRKY41, GATA14, CYP87A2, AT5G51280, NEK4, AT5G20560, AT1G03520, AT2G36110, AT3G10300,
AT1G31080, AT3G59150, AT2G45530, AT4G27250, PIL5, ASPGB1, AT4G17810, AT1G56300, AT3G25400, AT1G68905, AT2G47560, PUP6, AT3G60410, YLS2, THH1, ABCB9, XBAT35, XXT5, AT4G15750, CSP3, AT1G74458, AT1G66800, AT1G03560, AT1G21580, ICK1,
AT4G28706, HK5, AT5G04670, CDC2, AT5G19120, AT4G35080, ENODL15, AT1G52050, SUT2, AT1G16022, NDL3, AT4G26550, IRE, AT2G38480, EIF4A-III, AT3G19230, IPT7, AT2G41780, EIF3C, XYLT, AT5G59945, AT4G01870, LON3, AT3G01472, MC2,
ATAB2, BRL1, AT5G49280, AT4G36440, AT3G45840, AT3G51720, ATSTE24, CYP83A1, EXPA11, DJ1A, CLE12, AT4G37445, HSP81-2, AT1G30921, SBT1.3, AT1G16220, UBA1, AT4G13590, RTFL9, AT3G07700, AT1G61860, AT4G01240, UGT85A7, TRM15, AT1G74510,
STZ, AT1G61260, PCNA1, HTB2, AT1G23180, AT2G18969, RS2Z32, FRI, AT1G43667, AT1G50820, AT4G25920, PFK2, AGP19, PUM3, AT5G38340, OFP4, IDD2, AT2G26440, TOR1, AT1G36095, AGF2, AT3G09085, AT5G27882, GRXS13, AT5G07570,
ASN1, AtCDC48B, AT4G21460, AT1G64140, AT5G59480, AT5G01710, AT1G13605, UBC9, GCH, EBS3, AT2G02700, AT1G58037, AT5G20110, AT1G25422, AT3G14260, AT3G17550, AT4G01700, ZTL, MIR166g, AT4G35150, CYP78A7, AT3G56890, MKK9, PK3, AT1G29660,
RING1, AT4G39745, AT5G60980, AT5G18200, AT1G12030, AT1G65050, AT5G19700, AT3G57890, AT3G51470, M17, CTF2A, AT1G12570, AT1G80960, AT3G13140, AT3G10810, PRP40C, AT4G31630, CYP82G1, MGT6, ROL5, TT4, AT1G29980, PEX7, EMB2261, AARE,
LSH4, FUC1, AT4G37240, AT2G35760, UMAMIT42, LOL1, AT2G15695, SUMO3, AT1G29470, EMB2752, ASL9, AT4G30180, AT3G61200, WAKL1, AT1G08180, AT4G01650, XTH29, AT5G21100, LBD13, AT3G25600, SIP1;2, UGT84A1, AT4G33985, PEI1, AT3G10912,
AT1G55152, ABCG23, NF-YC1, WRKY23, AIL6, AT5G65660, AT-HSFB2B, AT3G12760, AT4G35750, AT5G42635, AT1G65385, AT5G62860, AT2G22790, CLT2, VGD1, AT2G36690, MCCA, BCCP2, ADT6, GATA4, AT5G54400, AT1G12330, AT1G02965, LPPbeta, AT5G23535,
AT4G34630, AT1G73380, BSK10, AT3G50860, AT4G02040, AT5G57570, AT1G05020, RCD1, AT1G16690, emb2444, AT2G23060, AT3G09750, AT1G17680, SCO3, AT3G50620, AT3G31420, SDH1-2, CYP77A6, AT2G18890, BPM2, AT3G51510, ZW18, AT5G63700, AT4G13263, AT5G58750,
AT5G62865, AFH14, AT3G26720, AT5G03030, AT2G21990, WOX8, SOS2, AT2G42970, AT1G47317, AT4G22415, AT5G13240, MES11, ATS1, AT2G05500, PAB4, NAC010, CYP71, RLP55, UBC18, EMB3135, STO, GGT3, AT3G26782, BAM2, AT3G10986,
RLP27, FIM1, AT3G28630, AT1G31030, AT3G19010, RAD5, AT5G42070, SKOR, AT5G24830, AT4G23420, AT5G23430, AT3G21950, ECR1, XCT, AT5G49215, AT1G68280, HAP2, CLE44, BGAL14, AT1G23040, AT2G42560, SON1, AT1G78060, AT3G09580, AT4G28350,
AT3G08920, NdhU, AT2G33520, AT2G36950, AT5G39230, RBP45B, AT3G12860, AT3G51890, AT5G60710, AT1G68940, MYBR1, AT1G07850, IBR3, UMAMIT19, AT5G62580, FTSH11, AT3G48660, DDB1A, AT4G25390, AT5G22530, PERK3, ICR1, AT3G05990, ERF14, AT1G28100,
RPS1, ACR1, AT1G05340, AT4G11180, AT4G39955, BRG3, AT1G51270, CYP735A2, SOFL1, RRP41, UGT85A5, PMH2, AT3G51290, AT4G28260, AT3G09080, AT1G64255, RL2, AT3G44620, AT1G33200, AT1G26650, ARL1, AT5G55875, AT2G47250, NAKR2, LIL3:1,
EIL1, AT1G19000, AT3G13980, FAH1, ERL2, RWA1, VGDH1, EXPB1, ERF-1, DFO, AT5G59020, AT4G39570, ZYP1b, AT5G05550, AT2G02720, AGB1, AT1G25682, AT4G20290, AT4G02950, AT4G11876, XBAT32, AT1G30030, AT3G09590, TET2, AT1G09310,
GAPC1, CCR1, OVA4, NHD1, AT2G09800, AT4G10820, GPRI1, LACS7, ATL43, AT4G26480, CYP71B21, AT2G32200, AT3G45250, AT5G62623, AT3G47030, AT5G65990, GC2, TBL45, MIND, AT1G04830, GXM2, AT1G65760, AT5G63010, ASPG1, AT5G60070,
AT3G50337, COBL11, EMB1135, AT1G16750, AT2G07070, AT5G41590, pPLAIIIbeta, BPC6, CSR1, AT3G10040, RPL, AT5G10420, TLP9, AT2G39540, CHR1, MYB54, AT1G32860, AT2G11890, AT2G04235, NFXL2, MYB12, RR22, AT5G48480, AT4G16190, BEE2,
AT1G52510, AVA-P2, AT5G02021, AT3G06160, AT2G23070, AT4G23520, AT5G23970, AT3G25700, AT2G31390, AT5G14500, TBL4, AT2G26050, FYD, sks16, ARO3, AILP1, NKS1, AT3G13370, AT3G01513, AT1G29195, ACS5, AT2G19130, AT5G66590, ACA10, MEI1,
AT4G00160, AT5G16990, TIC110, PBC1, AT4G25210, PRP4, AT5G05140, AT4G10520, AT5G47210, ACX1, AT1G14490, MPK20, NTRA, VRN1, AT1G61610, BUD2, AT1G26680, AT1G11380, AT2G44260, AT2G39020, GATA12, AT1G27120, AT2G36260, TTA1, AT2G37890,
LBD41, MYB4R1, NUDT6, AT4G21570, URH1, CIA2, AT5G19800, PUM13, AFO, AT2G41473, AT1G66910, AT2G33370, NPR1, AT3G27809, SOM, AT5G66310, AT5G23840, STP12, AT2G18620, AT1G60783, TBL9, AT3G12470, sks5, AT1G60080, OLEO2,
TAF2, PAP16, AT2G19660, CPK13, AT5G59930, AT1G34110, AGP7, AT2G17020, GLP6, AT1G79600, EMB3131, CYCD5;1, AT1G52210, CYP94B3, DPA4, SRF8, ABI3, PERK9, AT2G39950, AT4G33170, AT3G60110, AT3G27400, AT3G53970, AT4G16880, FAP1,
AT5G14540, GPAT3, AT3G57170, PE11, AT3G48745, G18E, SNRK2.5, AT1G33510, KAT3, AT1G01320, AT4G15810, RAV1, LBD18, NADP-ME3, GL2, APK2B, MHX, AT3G03920, AT5G12270, AT3G55710, AT1G69070, SPX3, AT2G26210, AT2G43220, AT5G24460,
ABCG33, GTR1, EDA25, AT5G03360, IQD26, AT4G36860, PUT4, AT5G11700, AT1G52750, AT4G23740, MLO15, AT5G22190, AT3G60780, AT5G37070, PDC3, FAS1, WSD1, AT5G40720, SAR3, iqd21, WOX7, AT3G60170, SCO2, AT1G52560, AT2G20790,
AT4G33625, PHYB, AT5G23850, AT1G19480, AT1G21660, AT1G72740, BGLU28, AT3G46570, APRL5, RHS19, AIG1, ABCC13, ATMDAR2, RGL2, HEC2, AT1G06980, AT2G45940, AT1G01130, AT4G13600, AT4G04632, AT5G41500, AT1G06000, ALPHA-VPE, AT3G59440, AT3G21360,
SK12, AT2G20635, EULS3, AT4G12590, PDC2, OASB, SIP3, AT5G49220, AT4G33370, AT3G55790, AT3G11402, AT1G23074, GSTU13, PDX1.1, NUDT11, IDD1, AT1G76185, GAUT14, AT5G54100, AT2G47790, GAUT3, AT2G02570, AT5G50270, SLAH2, ANK1,
MC3, AT1G28815, AT2G35850, AT1G16520, AT4G12710, AT3G28830, NPH3, AT5G67090, AT3G27250, BSK9, AT5G61290, AT1G66020, AT1G74060, AT3G01572, PIRL9, AT5G49440, AT1G34580, AT2G04930, AT4G39720, AT5G61670, AT3G25950, ABCB17, AT1G36800, EDA4, AT5G35777,
CYP94D2, EC1.3, AT2G27160, MAPKKK18, TRM11, ANL2, AT2G24300, AT5G63930, CAMBP25, PAKRP1, AT3G60690, AT2G03460, RR2, BGLU43, AT1G04985, AT4G16045, AT3G23145, AT5G39990, AT5G59050, PLL1, AT2G21230, ERF12, AT1G73180, GAUT4, AT1G11230,
BETA-VPE, AT3G19020, AT5G19290, BBX12, AT2G05430, AT5G19900, AT2G33205, AT1G23610, FRU, AT1G12050, NRPE3B, AT5G10900, EMB2219, AT5G40981, SUT4, AT5G28469, AT1G11560, CORI3, KEA4, AT4G31250, AT3G21755, XEG113, MYB23, CIPK16, AT3G47400,
AT5G62210, ABCA6, AT4G11550, APX6, AT5G54210, AT3G58080, AT2G03390, AT4G32290, AT5G55110, AT1G15400, AT2G34655, AT5G49800, AT5G51930, AT1G48490, AT1G19397, AT5G01700, AT4G24970, AT2G39805, APT4, AT4G16980, HIS1-3, AT5G05025, AT3G10680, PRP3, AT3G63020,
AT5G67020, BLH8, AT3G60480, AT5G53080, AT1G22882, AT5G16960, SECE1, AT1G70390, AT4G24830, TLP5, AT2G11462, AAP2, DIM1B, AT4G22530, RABA4D, AT2G27720, BGLU10, PLIM2b, MP, TSB1, RHA1A, AT4G14615, AT5G60060, AT5G13980, AT1G51980,
AT3G17050, MAPKKK16, CM3, MAP65-7, NVL, AT4G07510, AT2G27340, ERF7, AT1G01240, AT1G77932, AT5G48770, AT5G63480, AT5G60840, ESE2, AT4G01130, KT1, AT1G46192, AT4G02660, AT1G53610, AT1G01250, HEMD, APRR2, AT5G08110, ABCB11, AT4G10620,
AT3G19780, OTP80, JAZ12, AT1G76200, AT1G16080, AT3G12030, HMG1, ADL6, AT1G13970, AT4G12270, AT3G21620, AT3G30380, AT3G06437, HB-1, EGL3, RKL1, UMAMIT36, AT3G50685, BUB3.2, ATX1, AT4G14820, AT4G26400, AT5G47020, AT3G24070, CYP706A4,
AT4G24780, VSR2, AT3G28600, AT2G47340, LHCB3, RANBP1, AT2G29300, AT5G54700, AT4G16680, APG2, AT1G21480, GulLO6, CSLA07, AT5G55570, AT1G67700, AT3G09060, AT1G77340, 5PTASE11, AT1G63240, AT3G27520, AT1G22350, BEH1, PSBP-1, AT2G37750, AT5G40540,
LRB3, AT1G59630, AT2G44360, AT1G24350, AT3G55940, GGP3, AT1G30350, AT5G57700, AT4G13620, LTP4, AT3G06240, AT4G34300, MSRB7, SFH3, CIPK1, AT3G50880, ORP1C, VEP1, MIOX1, BLOS1, AT1G57660, EMB3127, AT5G02430, AT1G67360, KCS2,
AT2G30000, AT1G59885, AT5G51680, AT5G41540, AT3G06310, AT5G58900, AT1G75860, AT5G44820, CYP722A1, AT5G11960, AT2G10710, AT2G29660, AT5G25170, AT5G27980, AT3G25200, AN3, AIL5, AT4G29100, AT3G55420, PRX52, CAT5, AT2G01913, ZPR1, AT5G01990, GR-RBP6,
AT3G19990, SRO1, AT5G15280, AT3G30250, AT3G14800, AT2G18070, UPS4, MIR169f, AT4G12090, TIFY8, AT2G01710, MEE44, CEL3, AT3G44760, FH19, AT5G63990, AT1G29040, AT2G23910, AT4G28405, AT3G45530, AT3G25805, HKL1, BEE1, AT2G15880, AT4G33140,
AT1G30795, AT4G29630, AT4G16670, AT1G71810, PP2-B11, AT1G79120, AT5G14450, AT2G24810, ARI4, RACK1B_AT, AT3G17710, MOS4, PFC1, AT2G24330, AT4G30310, AT5G59732, NET1D, AT1G19540, XTH20, RECQL2, AT4G15840, AT4G39900, MSP2, AT1G61080, HIPP21,
CRR42, AT5G38310, AT5G15640, LSU2, AT4G32870, SCL14, AT3G10575, AT3G24860, AT5G02140, ECIP1, ABCE2, AT3G18570, AT2G36970, AT3G58240, WRKY70, AT3G18235, AT5G59670, AT5G44450, AT1G09480, AT1G63980, AT4G02655, AT2G37820, AT5G65305, OZF2, AT4G21780,
AT5G64270, AT3G11150, AT4G33060, AT5G51590, FRS8, OBP4, AT3G15260, NAC100, AT2G24560, AT1G24330, CYP96A3, AT3G28170, AT1G07473, AT4G12360, AT5G44360, NUDT21, ADC2, AT3G18952, VGT1, AT1G55210, ERD2, NIMIN-2, WRKY8, ACS8, AT2G47844,
AT4G30240, AT1G36730, AT2G21045, EC1.4, AT4G21140, AT5G45650, AT2G30550, AOR, AT2G43500, PR4, AT5G64230, ARF1A1C, TFIIB, AT3G56750, MUTE, UTr7, UGT78D3, AT1G28400, COPT1, AT1G64035, AT1G71710, PSRP2, WRKY2, AT3G26950, NRPB1,
AT5G51570, GMII, AT2G10950, CYP71B31, TOC64-III, AT5G23340, ETR2, ATNTT2, AT5G45670, AT5G66607, PRB1, MEE15, PXY, AT3G08960, AT4G33940, AT4G33160, BAM5, CSY3, TPS04, AT5G22730, AT5G07620, AT1G80470, UGT88A1, AGO10, RPS6,
YLMG1-1, SDH4, AT1G22800, AT3G01920, ABCG16, AT1G64710, AT5G01712, AT5G06270, AT1G30780, MIR166e, EXPA19, AT3G44140, SRS7, AT5G09880, AT2G25169, CVP2, FAP3, AT5G18430, PP2-A14, AT1G16210, OASC, SGR9, AT5G66860, AT1G21350, AT2G01818,
MIR408, AT1G12775, SELT, AT4G00893, AT3G50140, MUG7, AT5G48140, AT5G18980, AT4G21437, AT5G02830, AT3G25670, AT5G48860, AT3G26750, STY1, LCR25, AT4G07452, ARI5, AT1G43140, AT1G15680, PSBO2, ARC6, SNX2a, AT2G12680, PIF4, AT1G62450,
ATBET12, AT1G28680, AT2G06000, AT3G45420, BGAL9, PEN2, AT1G02681, AT5G43410, AT1G69090, AT2G33010, PRORP1, AT3G16850, AT4G13245, MYB25, AT2G20050, UBC13, APPR6, RH36, AT2G20724, AT5G17540, AT3G62070, AT3G21352, AT2G36792, AT3G23330, AT1G79740,
AT1G64620, TBL13, AT1G03020, HRS1, AT2G31945, NF-YB8, AT5G64110, EMB1789, AT3G43850, AT3G04000, AT5G04235, AT5G14520, NRT1.8, AT2G26920, AT1G05562, NAC2, MYB119, AT1G44160, emb2735, AT1G33811, CIP8, AT3G61610, OGG1, AT3G59890, AT2G22600,
NBR1, MSH6, AT1G45010, BGAL5, AT2G34700, AT3G56900, AT3G06200, ACHT4, DOF4.7, WRKY65, AT1G33860, AT5G52420, AT1G01570, AT2G37110, XRCC2, AT2G19200, AT2G37435, AT5G07770, AT1G17147, AT5G60680, AT4G11870, AT1G74470, TRM13, AT2G25650, AtATG18a,
CRY2, LCR43, CYP71B14, AT3G19120, AT3G28223, AT5G25320, AT2G16360, AT2G34357, AT3G52070, AT5G65440, AT4G32700, UBC20, C/VIF2, AT4G39040, AT2G48075, AT2G45540, AT5G11650, AT1G07128, AT2G25530, MAF1, AT5G50090, AG, PRPS20, AT5G61620, HB33,
APG8A, AT1G20940, AT2G20590, AT1G60610, MIR398a, GulLO4, AT4G01890, FUT3, AT4G15970, AT4G31420, AT1G77940, AT4G32020, PUB24, AT5G54206, AT2G24170, TOC120, NFS1, AXS1, AT1G30250, CYP71B29, AT1G60820, UNE17, TCP2, AT3G11500, AT3G11930,
AT2G42150, DTX35, AT3G23940, MYB305, AT3G27025, AT1G29160, CXE20, AT1G50290, AT2G43930, AT3G55840, AT1G14710, HSF4, PEX3-1, AT3G55700, AT2G19980, PEX11C, AT5G37250, QUA3, AT5G43020, AT1G72880, AT1G31710, AT4G33150, AT2G28790, PGGT-I, NRAMP6,
AT4G37850, AT3G44955, AT1G22040, INT1, AT2G02030, AT1G74240, AT2G22460, AT2G39980, AT3G08810, AT4G26340, AT2G18740, MIR169i, PUB45, AT1G22830, RTNLB13, CDT1A, AT5G10700, CYP76C4, HB21, AT4G02820, AT1G76840, AT5G10320, EIF4B2, AT1G42450, AT2G33793
